Organism: Homo sapiens
Source: Enrichr library Rare Diseases AutoRIF ARCHS4 Predictions
Set type: genes associated with a disease
Resource: https://amp.pharm.mssm.edu/geneshot/

Genes (200):
A1CF, AADAC, ABCB11, ABCB4, ABCG5, ABCG8, ACAA1, ACOT12, ACOX2, ACSM2A, ACSM2B, ACSM5, ADH1A, ADH1B, ADH1C, ADH4, ADH6, AFM, AGT, AGXT, AGXT2, AKR1C4, ALB, ALDH4A1, AMBP,
AMDHD1, ANG, ANGPTL3, AOX1, APCS, APOA5, APOC1, APOC2, APOC3, APOC4-APOC2, APOF, APOH, ARG1, ASGR2, ASL, BAAT, BHMT, BHMT2, C1S, C2, C3, C3P1, C4A, C4B, C4BPA,
C6, C8A, C8B, C9, CES1, CFB, CFH, CFHR1, CFHR2, CFHR3, CFHR4, CFHR5, CFI, CPB2, CYP2A6, CYP2B6, CYP2C18, CYP2C19, CYP2C8, CYP2C9, CYP2D6, CYP2E1, CYP2J2, CYP4A11, CYP4A22,
CYP4F2, CYP8B1, DPYS, EHHADH, ENTPD5, EPHX1, F11, F12, F13B, F2, F7, F9, FCN2, FGA, FGB, FGG, FGL1, FMO3, FMO5, FTCD, G6PC1, GATM, GBP7, GJB1, GLYAT,
GLYATL1, GLYCTK, GNMT, GPT, GYS2, H6PD, HABP2, HAO1, HAO2, HGD, HGFAC, HNF4A, HP, HPD, HPN, HPR, HPX, HRG, HSD17B6, INHBC, ITIH1, ITIH2, ITIH3, ITIH4, KNG1,
LDHD, LPA, MAOB, MAT1A, MBL2, MST1, MTARC2, MTND4P20, NAT2, NR1H4, NR1I2, OIT3, ORM1, ORM2, OTC, PAH, PC, PCK1, PCK2, PGLYRP2, PLA2G12B, PLG, PLGLB2, PON1, POR,
PROC, PRODH2, PROS1, RBP4, RBP5, RGN, RP11-35N6.6, RP11-400G3.5, RP4-608O15.3, RP5-966M1.6, SAA4, SEC16B, SELENOP, SERPINA1, SERPINA4, SERPINA5, SERPINA7, SERPINC1, SERPIND1, SERPINF2, SERPING1, SHMT1, SLC10A1, SLC22A1, SLC22A7,
SLC25A47, SLC27A2, SLC28A1, SLC2A2, SLC38A3, SLC39A14, SLCO1B1, SUCLG2, SULT2A1, TAT, TDO2, TF, TFR2, TMEM82, TMPRSS6, TMT1A, TST, UGT1A3, UGT1A4, UGT1A9, UGT2B10, UGT2B4, UGT2B7, UROC1, VTN

Gene list: Mitochondrial trifunctional protein deficiency
